GCC2-AS1
Homo sapiens, Enrichr library lncHUB lncRNA Co-Expression

Set type: genes whose expression correlates most with the named gene across public RNA-seq samples
Resource: https://amp.pharm.mssm.edu/lnchub/

Genes (100):
- VPS54 (VPS54 subunit of GARP complex)
- SPG11 (SPG11 vesicle trafficking associated, spatacsin)
- RSPH3 (radial spoke head 3)
- MLEC (malectin)
- SPATA13 (spermatogenesis associated 13)
- PHOSPHO2 (phosphatase, orphan 2)
- SLC37A1 (solute carrier family 37 member 1)
- TMEM131 (transmembrane protein 131)
- THAP6 (THAP domain containing 6)
- CANT1 (calcium activated nucleotidase 1)
- PLS1 (plastin 1)
- PRKAA1 (protein kinase AMP-activated catalytic subunit alpha 1)
- RGPD5 (RANBP2 like and GRIP domain containing 5)
- TMEM87B (transmembrane protein 87B)
- MAP7 (microtubule associated protein 7)
- LGR4 (leucine rich repeat containing G protein-coupled receptor 4)
- SEC23B (SEC23 homolog B, COPII component)
- GOLM1 (golgi membrane protein 1)
- ELOVL7 (ELOVL fatty acid elongase 7)
- NT5DC1 (5'-nucleotidase domain containing 1)
- ARMCX5 (armadillo repeat containing X-linked 5)
- CNNM3 (cyclin and CBS domain divalent metal cation transport mediator 3)
- FAM120A (family with sequence similarity 120 member A)
- GALNT7 (polypeptide N-acetylgalactosaminyltransferase 7)
- PDCD6IP (programmed cell death 6 interacting protein)
- UBXN4 (UBX domain protein 4)
- SLC44A4 (solute carrier family 44 member 4)
- ABHD18 (abhydrolase domain containing 18)
- ERGIC1 (endoplasmic reticulum-golgi intermediate compartment 1)
- GIGYF2 (GRB10 interacting GYF protein 2)
- APOOL (apolipoprotein O like)
- RASEF (RAS and EF-hand domain containing)
- ALG11 (ALG11 alpha-1,2-mannosyltransferase)
- MISFA (mitochondrial sheath formation associated)
- SLC67A2 (solute carrier family 67 member 2)
- TMF1 (TATA element modulatory factor 1)
- NHLRC2 (NHL repeat containing 2)
- ANAPC1 (anaphase promoting complex subunit 1)
- MYO5B (myosin VB)
- MYO5C (myosin VC)
- TBC1D8B (TBC1 domain family member 8B)
- UMAD1 (UBAP1-MVB12-associated (UMA) domain containing 1)
- RAB19 (RAB19, member RAS oncogene family)
- TMEM184C (transmembrane protein 184C)
- RGPD8 (RANBP2 like and GRIP domain containing 8)
- DCAF1 (DDB1 and CUL4 associated factor 1)
- FAM120A2P (family with sequence similarity 120A2, pseudogene)
- TM9SF2 (transmembrane 9 superfamily member 2)
- STAM2 (signal transducing adaptor molecule 2)
- RANBP2 (RAN binding protein 2)
- COG3 (component of oligomeric golgi complex 3)
- NCOR1 (nuclear receptor corepressor 1)
- TGOLN2 (trans-golgi network protein 2)
- PDE12 (phosphodiesterase 12)
- CCDC186 (coiled-coil domain containing 186)
- SMIM31 (small integral membrane protein 31)
- SLC35A3 (solute carrier family 35 member A3)
- B3GALT9 (beta-1,3-galactosyltransferase 9)
- PDPK1 (3-phosphoinositide dependent protein kinase 1)
- SHLD2 (shieldin complex subunit 2)
- TM9SF3 (transmembrane 9 superfamily member 3)
- DCP1A (decapping mRNA 1A)
- DENND4C (DENN domain containing 4C)
- PM20D2 (peptidase M20 domain containing 2)
- ZNF33B (zinc finger protein 33B)
- PRDM10 (PR/SET domain 10)
- IBTK (inhibitor of Bruton tyrosine kinase)
- NDUFS1 (NADH:ubiquinone oxidoreductase core subunit S1)
- DOP1B (DOP1 leucine zipper like protein B)
- BICRAL (BICRA like chromatin remodeling complex associated protein)
- RALGAPA2 (Ral GTPase activating protein catalytic subunit alpha 2)
- NUDT4B (nudix hydrolase 4B)
- UTP14C (UTP14C small subunit processome component)
- SH3RF1 (SH3 domain containing ring finger 1)
- ARHGAP6 (Rho GTPase activating protein 6)
- ZNF816-ZNF321P (ZNF816-ZNF321P readthrough)
- GCC2 (GRIP and coiled-coil domain containing 2)
- RBM47 (RNA binding motif protein 47)
- CD2AP (CD2 associated protein)
- HOXA13 (homeobox A13)
- SEC23IP (SEC23 interacting protein)
- SHROOM3 (shroom family member 3)
- AUH (AU RNA binding methylglutaconyl-CoA hydratase)
- SYNJ2BP (synaptojanin 2 binding protein)
- CMPK1 (cytidine/uridine monophosphate kinase 1)
- G3BP2 (G3BP stress granule assembly factor 2)
- FBXL4 (F-box and leucine rich repeat protein 4)
- TRIM68 (tripartite motif containing 68)
- RHPN2 (rhophilin Rho GTPase binding protein 2)
- DTWD2 (DTW motif tRNA-uridine aminocarboxypropyltransferase 2)
- ERICH6B (glutamate rich 6B)
- CCNG1 (cyclin G1)
- GFPT1 (glutamine--fructose-6-phosphate transaminase 1)
- PARP4 (poly(ADP-ribose) polymerase family member 4)
- OSBP (oxysterol binding protein)
- C9orf152 (chromosome 9 open reading frame 152)
- GOLGA4 (golgin A4)
- TMEM192 (transmembrane protein 192)
- UFL1 (UFM1 specific ligase 1)
- IQGAP2 (IQ motif containing GTPase activating protein 2)
